Organism: Caenorhabditis elegans
Source: WormEnrichr library GO Biological Process AutoRIF
Set type: genes linked to the term through PubMed papers that mention both

Genes (17):
ncs-5, kcc-2, kqt-3, cav-1, slo-2, shl-1, ncs-4, bkip-1, egl-8, exp-1, inx-19, abts-1, ncs-7, cav-2, unc-2, rab-3, egl-19

Gene list: regulation of potassium ion transport (GO:0043266)
